Organism: Homo sapiens
Source: Rat Genome Database disease ontology annotations
Evidence codes: IAGP association of genotype and phenotype

Genes annotated directly (1):
- PCYT2 (phosphate cytidylyltransferase 2, ethanolamine): IAGP from ClinVar; IAGP from OMIM; IAGP from ClinVar PMID:25741868; 2 more

Disease: hereditary spastic paraplegia 82
A hereditary spastic paraplegia characterized by onset in infancy of global developmental delay, significant motor impairment, and progressive spasticity mainly affecting the lower limbs that has material basis in homozygous or compound heterozygous mutation in the PCYT2 gene on chromosome 17q25.3.
Identifier: DOID:0112343
Synonyms: spastic paraplegia 82 autosomal recessive; SPG82
Parent terms: is a autosomal recessive disease; is a hereditary spastic paraplegia
